Gene set: kdr
Organism: Homo sapiens
Source: Harmonizome dataset GeneRIF Biological Term Annotations
Set type: biological term
Association: gene-biological term associations from literature-supported statements describing functions of genes
Measurement: association by literature curation
kinase insert domain receptor. Vascular endothelial growth factor (VEGF) is a major growth factor for endothelial cells. This gene encodes one of the two receptors of the VEGF. This receptor, known as kinase insert domain receptor, is a type III receptor tyrosine kinase. It functions as the main mediator of VEGF-induced endothelial proliferation, survival, migration, tubular morphogenesis and sprouting. The signalling and trafficking of this receptor are regulated by multiple factors, including Rab GTPase, P2Y purine nucleotide receptor, integrin alphaVbeta3, T-cell protein tyrosine phosphatase, etc.. Mutations of this gene are implicated in infantile capillary hemangiomas. [provided by RefSeq, May 2009] (NCBI Entrez Gene Database, 3791)

Genes (25):
AGTR1, CXCR4, DNM2, ECSCR, EGR3, FGF2, FLT1, GNAQ, IL3RA, IL6, ILK, KDR, KIT, MMP9, NOTCH4, NRP1, PDGFRA, PLCG1, PTTG1, RET, SP1, SP3, STC1, TP53, VEGFA
